autosomal recessive congenital ichthyosis 13
Homo sapiens, Alliance of Genome Resources disease annotations

An autosomal recessive congenital ichthyosis that is characterized by abnormal skin scaling over the whole body and that has material basis in  homozygous mutation in the SDR9C7 gene on chromosome 12q13.3.

Identifier: DOID:0080257
Synonyms: ARCI13; SDR9C7-RELATED CONDITION
Parent terms: is a autosomal recessive congenital ichthyosis
Evidence codes: IAGP association of genotype and phenotype; IEA electronic annotation

Associated genes (1):
- SDR9C7 (short chain dehydrogenase/reductase family 9C member 7): implicated, IAGP | implicated via orthology, IEA based on Sdr9c7 (Mmu)
